Organism: Dictyostelium discoideum
Source: Gene Ontology annotations
Aspect: molecular function
Evidence codes: IBA biological aspect of ancestor; IDA direct assay; IEA electronic annotation

Genes annotated directly (12):
- DDB_G0274309 (discoidin-like protein): enables, IBA; IEA
- dscC-1 (discoidin I, C chain and B chain): enables, IDA PMID:6345545; IBA; IEA
- dscE (discoidin II): enables, IDA PMID:18384150; IBA; IEA
- dscA-2 (discoidin I, A chain): enables, IDA PMID:6345545; IBA; IEA
- DD7-1 (galactose-binding domain-containing protein): enables, IBA; IEA
- DDB_G0276051 (hypothetical protein): enables, IBA
- dscD-1 (discoidin I, D chain): enables, IDA PMID:6345545; IBA; IEA
- dscC-2 (discoidin I, C chain and B chain): enables, IDA PMID:6345545; IBA; IEA
- dscA-1 (discoidin I, A chain): enables, IDA PMID:6345545; IBA; IEA
- DDB_G0280223 (hypothetical protein): enables, IBA
- dscD-2 (discoidin I, D chain): enables, IDA PMID:6345545; IBA; IEA
- DDB_G0270212 (galactose-binding domain-containing protein): enables, IEA

GO term: N-acetylgalactosamine binding
Binding to N-acetylgalactosamine, 2-acetamido-2-deoxygalactopyranose, the n-acetyl derivative of galactosamine.
Identifier: GO:0046871
Parent terms: is a carbohydrate derivative binding
